Organism: Mus musculus
Source: DIANA-TarBase v9

Targets supported by HITS-CLIP (2):
- Jmjd1c (jumonji domain containing 1C)
- Polr2a (polymerase (RNA) II (DNA directed) polypeptide A)

microRNA: mmu-miR-153-5p
